G protein-coupled receptor heterodimeric complex
Xenopus tropicalis, Gene Ontology annotations

A protein complex that contains two G protein-coupled receptors (GPCRs) of different subtypes. Formation of a GPCR heterodimer may alter the functional property of the GPCR.

Identifier: GO:0038039
Synonyms: G-protein coupled receptor heterodimer; G-protein coupled receptor heterodimeric complex; GPCR heterodimer
Parent terms: is a G protein-coupled receptor dimeric complex
Aspect: cellular component
Evidence codes: IBA biological aspect of ancestor

Genes annotated directly (3):
- gpr156 (G protein-coupled receptor 156): part of, IBA
- gabbr2 (gamma-aminobutyric acid (GABA) B receptor, 2): part of, IBA
- gabbr1 (gamma-aminobutyric acid (GABA) B receptor, 1): part of, IBA
